# hypokalemic periodic paralysis

Organism: Caenorhabditis elegans
Source: Alliance of Genome Resources disease annotations
Evidence codes: IEA electronic annotation; IMP mutant phenotype

An autosomal dominant familial disorder characterized by recurrent episodes of skeletal muscle weakness associated with falls in serum potassium levels. The condition usually presents in the first or second decade of life with attacks of trunk and leg paresis during sleep or shortly after awakening. Symptoms may persist for hours to days and generally are precipitated by exercise or a meal high in carbohydrates. (Adams et al., Principles of Neurology, 6th ed, p1483)

Associated genes (3):
- deg-1 (Degenerin deg-1): implicated, IMP (u38) PMID:8994058
- egl-19 (Voltage-dependent L-type calcium channel subunit alpha): implicated via orthology, IEA based on CACNA1S (Hsa), Cacna1s (Mmu)
- mec-7 (Tubulin beta-1 chain): implicated, IMP PMID:8994058

Identifier: DOID:14452
Synonyms: familial hypokalemic periodic paralysis; familial periodic paralysis; HOKPP; HYPOKPP; HYPOPP; Periodic Paralysis- Hypokalemics
Parent terms: is a familial periodic paralysis
